Compound: carbofuran
Species: Homo sapiens
Database: DSigDB
Evidence: text mining of abstracts

Genes named with it (6):
- AATF (apoptosis antagonizing transcription factor): PMID 24401433, 21794226, 21777695, 23598128, 24357265, 24357265
- ACHE (acetylcholinesterase (Yt blood group)): PMID 24401433, 22422543, 19733130, 24919672, 22684846, 24344993
- BBS9 (Bardet-Biedl syndrome 9): PMID 20390945, 22393707, 20496174, 23958133, 23176810
- CYP2C8 (cytochrome P450 family 2 subfamily C member 8): PMID 24016712, 24016712, 20307514, 20307514, 20307514
- PALLD (palladin, cytoskeletal associated protein): PMID 21562839, 23202689, 23202341, 22124951, 22406285, 22221006
- SLC7A1 (solute carrier family 7 member 1): PMID 21366973, 24865641, 24507130, 24579377, 21864905, 24836875
